Organism: Mus musculus
Source: miEAA, miRWalk GO mature

microRNAs (28):
mmu-let-7b-5p, mmu-miR-124-3p, mmu-miR-126a-3p, mmu-miR-126a-5p, mmu-miR-133b-3p, mmu-miR-136-5p, mmu-miR-149-5p, mmu-miR-15a-5p, mmu-miR-17-5p, mmu-miR-181a-5p, mmu-miR-18a-5p, mmu-miR-199a-3p, mmu-miR-219a-5p, mmu-miR-223-3p, mmu-miR-24-3p, mmu-miR-26a-5p, mmu-miR-27a-3p, mmu-miR-27b-3p, mmu-miR-297a-5p, mmu-miR-30c-5p, mmu-miR-30e-5p, mmu-miR-324-3p, mmu-miR-340-5p, mmu-miR-425-5p, mmu-miR-541-5p,
mmu-miR-758-3p, mmu-miR-7b-5p, mmu-miR-9-5p

microRNA set: GO0048666 neuron development
